DGIdb Drug Targets 2026
Organism: Homo sapiens
Source: Harmonizome
Sets of proteins targeted by drugs by data aggregation

NRF2 PEPTIDE [PMID: 23647822]: KEAP1
NOV-002: GSR
DOXORUBICIN-MAGNETIC TARGETED CARRIER COMPLEX: TOP2A
GSK-BZ DERIVATIVE 2B: TRPV4
GSK-299115A: YES1
UPADACITINIB: PTK2B, JAK3, JAK1, TYK2, CYP2D6, JAK2
TICARCILLIN: IL2, CSF2
2-METHYL GRAMINE: CYP3A4
INSL5: RXFP3, RXFP4
  insulin-like 5. The protein encoded by this gene contains a classical signature of the insulin superfamily and is highly similar to relaxin 3 (RLN3/INSL7). [provided by RefSeq, Jul 2008] (NCBI Entrez Gene Database, 10022)
SANTONIN: TAS2R14
COMPOUND 7 [PMID: 34333981]: STK17A
ATORVASTATIN LACTONE: LPP, UGT1A1, SLCO1B1, CYP3A4
COMPOUND 1E [PMID: 2153213]: HMGCR
PRL-2915: SSTR4, SSTR3, SSTR5
METHSCOPOLAMINE: CHRM1, CHRM2, CHRM3
GALANIN(7-29) (PIG): GALR3, GALR1, GALR2
[33P]2MESADP: P2RY13
ALBUTREPENONACOG ALFA: F9
DEFIBROTIDE SODIUM: PLG
MRI-1867: CNR1
3-HYDROXYLAURIC ACID: GPR84
  A medium-chain fatty acid that is the 3-hydroxylated derivative of lauric acid; associated with fatty acid metabolic disorders. (Chemical Entities of Biological Interest Ontology, CHEBI_36206)
AZD-7687: DGAT1
RELAXIN-1: RXFP2, RXFP1
SC-560: PTGS1, PTGS2, CYP2C19, CYP1A2
  A member of the class of pyrazoles that is 1H-pyrazole which is substituted at positions 1, 3 and 5 by 4-methoxyphenyl, trifluoromethyl and 4-chlorophenyl groups, respectively. Unlike many members of the diaryl heterocycle class of cyclooxygenase (COX) inhibitors, SC-560 is selective for COX-1. (Chemical Entities of Biological Interest Ontology, CHEBI_76274)
DUP-714: PLAT, F2
GDC-0425: CHEK1, TP53
(S)-DIMETINDENE: CHRM5, CHRM4, CHRM2, CHRM3, CHRM1, HRH1
AMG-811: IFNG
NATURAL CYTOTOXICITY TRIGGERING RECEPTOR 3 LIGAND 1: NCR3
HYDROCORTAMATE HYDROCHLORIDE: NR3C1
